Organism: Drosophila melanogaster
Source: Gene Ontology annotations
Aspect: molecular function
Evidence codes: IEA electronic annotation; ISS sequence or structural similarity

Genes annotated directly (1):
- Alg9 (ALG9, alpha-1,2-mannosyltransferase): enables, IEA; ISS

GO term: dol-P-Man:Man(8)GlcNAc(2)-PP-Dol alpha-1,2-mannosyltransferase activity
Catalysis of the reaction: an alpha-D-Man-(1->2)-alpha-D-Man-(1->2)-alpha-D-Man-(1->3)-[alpha-D-Man-(1->2)-alpha-D-Man-(1->3)-[alpha-D-Man-(1->6)]-alpha-D-Man-(1->6)]-beta-D-Man-(1->4)-beta-D-GlcNAc-(1->4)-alpha-D-GlcNAc-diphospho-di-trans,poly-cis-dolichol + a di-trans,poly-cis-dolichyl beta-D-mannosyl phosphate = an alpha-D-Man-(1->2)-alpha-D-Man-(1->2)-alpha-D-Man-(1->3)-[alpha-D-Man-(1->2)-alpha-D-Man-(1->3)-[alpha-D-Man-(1->2)-alpha-D-Man-(1->6)]-alpha-D-Man-(1->6)]-beta-D-Man-(1->4)-beta-D-GlcNAc-(1->4)-alpha-D-GlcNAc-diphospho-di-trans,poly-cis-dolichol + a di-trans,poly-cis-dolichyl phosphate + H+.
Identifier: GO:0052918
Parent terms: is a alpha-1,2-mannosyltransferase activity; is a GlcNAc(2)-PP-Dol mannosyltransferase activity
